Experiment (factor, PMID, method, cell type, species): CRX 20693478 CHIPSEQ ADULTRETINA MOUSE
Species: Mus musculus (genes given as human orthologs)
Database: ChEA3, literature ChIP-seq library
Content: genes bound by the factor in one published ChIP-seq study

Putative targets (589):
DGUOK, MEIS1, KIF9, LYRM7, LARS1, SMAD5, CTNND2, CYB5D1, CTNNA3, CD48, GBA1, TUSC2, HOMER2, SEMA6C, AP3B2, NEURL4, ASPRV1, PISD, CAMK1G, SAR1B, CCT7, ANK1, PCGF1, OPA3, FAM76B,
ACADVL, CACNA1D, DCAF8, REEP2, NDST1, NOMO1, SYT4, ACSL6, HAND1, CHORDC1, DCTN1, SCML2, KIF1B, LMNB1, EXOC6B, SLC26A2, SLC9A7, SMC1A, VPS45, GPM6B, ERN2, CCT4, DCUN1D3, AIPL1, APOE,
PEX14, UGP2, SLC25A33, LIMK2, SAXO2, PPM1H, POLR2A, FCER1G, TMEM17, H3C6, DTWD2, METTL2A, ALDH9A1, KCNN3, AFAP1L1, SCAP, NUF2, HMOX1, DRG1, FLAD1, RNASE4, INO80B, APEX2, COQ3, SYT14,
SESN3, IRX1, BRD8, DAG1, CWC15, WRAP53, TOMM40L, IQGAP3, GNS, ABLIM3, PTPN23, GMCL1, PIP4P1, RNFT1, CELSR3, LMNA, AP1B1, THEM4, SHROOM2, SLITRK2, CRP, APEH, SLC36A4, COMMD1, KLHL18,
KDM3B, IL17B, SCPEP1, TPST2, PNISR, LRRC2, YBX2, ANXA6, ERCC1, SEMA3F, HMGXB3, CCDC117, STK32B, SLC12A2, SIL1, NR1I4, MEX3B, IP6K1, TRIM25, TRPC7, GEMIN5, OTUD7B, PUS10, SLC27A6, ATG12,
OTUD5, MAML2, TRAIP, PRR11, RAI2, AFF4, RIPK2, DCTN5, DMD, DNAJC18, CIBAR1, PCBP4, CAMLG, NKTR, COIL, METTL9, PDPN, ADCY2, STX18, HARS2, PPP1R37, PLEKHO1, ATP5PF, PSMD4, PBX1,
IFRD2, DLG4, SNRNP27, RAD51C, POU4F3, GEM, RNASE12, TCN2, AKAP1, FYCO1, OLFML2B, PRR16, DEPDC5, UQCRQ, NDUFS2, RXYLT1, SRGAP1, TSPOAP1, NYX, FMR1NB, SMTN, FBXO2, INTS3, RNASE9, SEC24A,
PSD2, UHMK1, JAM2, ACY1, EPB41L4A, IGSF8, ILF2, WNT8A, HERC4, ARAP3, TUFT1, ENDOD1, RAPGEF6, PPP1R13L, AAK1, IGSF9, MEGF10, RAB39B, NAXE, NME5, CDR2, VPS72, SLC36A2, NME6, MECP2,
RERE, CASZ1, SIRT1, TRIM36, MPP1, SEMA3B, PIP5K1A, TCERG1, NEIL3, SEMA6A, SERTAD4, HSPA9, SFI1, NAA38, P4HTM, PRPF3, SSR2, MRPL9, LRRTM2, IMPDH2, CYP26B1, IL5, GRIA1, LARS2, ADAR,
INMT, PRKAB2, YPEL2, ROPN1L, TRAF3IP3, RPS15A, S100A3, CHRNB1, KDM5C, PPP2CA, SNRPG, TEX14, NUP88, TBX4, PRKAR2A, APH1A, DCP2, PCDHGC3, NEFH, IRF1, XPOT, OTULINL, HDAC6, PPARGC1B, EGR1,
SSR4, DVL2, HSCB, EFNA5, RALYL, OPN1MW, PTH1R, EIF5A, PTMA, CLTC, SACM1L, APP, B4GALT3, DEDD, NF2, OFD1, POLR1G, SEZ6L, ANP32E, OTULIN, SRFBP1, KLHDC8B, FSTL4, JADE2, CDC25C,
NMUR2, CCDC12, HEMK2, CSPG4, SEMA4A, SLC4A9, B3GNT2, MAD2L2, FAT3, CEP57, CHSY3, NICN1, S100A16, MSI2, OSGEP, SCRN1, IRX4, ETV3, SAP30L, PGD, WDR55, GM2A, HARS1, MDH1, LDAF1,
GEMIN8, EHBP1, SCAMP3, PITX1, FAM114A2, AMOTL1, IK, HS3ST2, OTUD6B, CALB1, ANKFN1, PLXNA2, PRCC, HPS4, MST1R, BCAS3, RAD54L2, ASCC2, THUMPD1, MCC, DNAAF10, SLC6A3, MXD1, EXOSC7, PPEF1,
NDFIP1, H6PD, DUSP7, SLC1A4, MGST3, SLC25A46, RXRG, PCYOX1L, XTBD1, TLX2, CCR9, G3BP1, ETAA1, PDE6A, PNCK, RIT2, PFKFB4, RNF43, HUWE1, KREMEN1, RNF115, PLK1, ANO10, ANKRD33B, MRPS23,
IRF2BP1, PKLR, GRIP1, CTNNA1, CUEDC1, ENSA, APC, HIF3A, CALM1, KDM6B, UQCRC1, IRGQ, CLPTM1L, LARGE1, THEM5, TOMM40, QRICH1, CLPTM1, SPSB1, RAB38, SCNN1G, FKBP14, CDC42SE2, SMARCC1, ZBTB7B,
USP4, DYNLL2, FBXO48, STIMATE, CEP120, PCDH1, MRPL36, LPCAT1, RHOA, GRIK1, HAX1, RRP9, DUSP23, MED17, VBP1, PRELID2, ADD2, TDRKH, IP6K2, COMMD10, ARHGEF2, DHRS3, ALMS1, PPM1E, CADM4,
CASQ1, FAM78B, PHF8, GDPD1, RANGRF, NIT1, ALOXE3, DCAF4, RPS14, MID1, ATP1B2, SOX15, TEX261, GARS1, GNAT1, APLF, MPDU1, MRPL22, SRD5A1, MPHOSPH10, ARAF, PER1, RNF185, LTN1, HHAT,
CCDC157, KRT18, TRAPPC1, CDKL5, FBXO46, RNF123, KCNN2, GUCY2EP, FBXO39, ERCC2, FTMT, OSGIN2, WDR6, UFC1, HTRA2, UBE4B, PES1, CCR2, DHX40, IKBKG, TMEM115, GOLPH3L, BACH1, PPM1D, DCTN4,
RETREG1, CNOT8, USP32, MIIP, UBTFL1, TEKT1, HES7, FBN2, PI4KB, DAP3, SEC22C, PBRM1, PPP2R2B, MRC2, TCTA, POC1A, RPS6KB1, PDE8A, CTNNBIP1, CHEK2, NEUROG1, SNAPIN, DHX30, KCNJ10, PNO1,
ELK1, CYB561D2, TMC3, TMEM107, FAM53C, CADM3, CNRIP1, DPYSL3, MRPL39, ARNT, TENT4A, RS1, SYP, GPS2, PRUNE1, EXOSC10, CDO1, GPM6A, MYO10, CCT5, PCDHAC2, GABARAP, ATRIP, MTHFR, KRTCAP2,
FAM170A, DERL2, CSPG5, MCF2, WDR17, TBL1X, SEC14L2, DNAJC12, MCL1, SERTAD2, SLC25A44, DCAF1, MFAP3, JAKMIP1, ZMAT5, ARHGAP4, TMCO1, WFS1, LEMD3, ZNF112, PHF23, THOC5, ETHE1, WBP1, KCNH1,
MATR3, NDUFS6, PIK3C3, XBP1, LRRC52, GGCT, CHN2, GNL3L, SPCS3, DGKE, EIF4A1, CAMK4, CRTC2, FAM161A, PFDN1, ARHGAP35, ANKHD1, GALNT10, CD177, CTSS, CACNA1F, YIPF5, MTOR, PLEK, ZBTB4,
TRIO, CELF3, VMP1, DACT3, GPHRB, PAPOLG, TNFSF13, RBFOX2, SPOCK1, PELI1, MESD, ISX, HK2, TMEM42, SPARC, OSBP2, SEC11A, BCL6B, TMEM201, ZIC3, KIRREL1, TBK1, VEGFC, NOTO, IRX2,
MMP16, CNGB3, XCR1, RNF126, UBE2B, XPO1, CDC23, ARHGAP26, SNRK, ANKRD53, SYN3, MRPL24, NECTIN4, FXR2
